# cortical cytoskeleton (GO:0030863)

Organism: Caenorhabditis elegans
Source: WormEnrichr library GO Cellular Component GeneRIF Predicted zscore
Set type: genes predicted for the term from their co-expression with genes already linked to it

Genes (200):
acs-13, ama-1, ani-1, apc-17, arid-1, athp-1, attf-3, B0511.12, bath-40, bltp-2, C01F1.6, C06A1.4, C10G11.6, C32D5.10, C50F2.2, cbd-1, ced-3, cept-2, cgh-1, cip-2A, citk-2, cmtr-1, cnk-1, cpb-3, cpg-1,
cul-3, cye-1, D1044.6, dagl-2, dgk-4, dhhc-8, dna-2, dock-11, dog-1, drp-1, duo-1, ect-2, eel-1, efa-6, egg-6, emb-5, F13B12.6, F26F2.7, F26G1.1, F31F6.1, F33E11.3, F41H10.3, F45F2.10, F54E12.2, F56C9.10,
fcho-1, gex-3, gla-3, gld-1, gld-4, glp-1, gls-1, gsox-1, H05L14.2, hcp-1, him-1, hpo-40, hrde-1, hrpu-1, icp-1, imb-3, inpp-4B, ints-1, isw-1, K12D12.5, kin-4, klp-18, klp-19, lat-1, let-711,
let-765, lex-1, lin-13, lin-36, luc-7L3, M03C11.3, M04F3.5, M106.2, maco-1, maph-1.2, mask-1, mcm-2, mel-28, mex-1, mip-2, morc-1, mrck-1, mre-11, mrp-4, mrp-7, msh-6, mtm-10, mut-7, nefr-1, nemp-1,
nhl-2, nmy-2, nos-1, nos-3, npp-10, npp-12, npp-14, npp-21, npp-3, npp-6, npp-7, npp-8, npp-9, par-3, par-4, parp-1, pipp-4P, pis-1, pod-1, pold-1, pole-1, ppm-1.D, pqn-20, pqn-59, pqn-87,
prg-1, psme-4, ptc-1, puf-10, R10E4.11, R119.1, rbm-26, rga-3, rga-4, rict-1, rme-2, rmh-1, rnp-8, rpn-1, rpn-2, rrf-3, sas-1, scc-1, scc-2, scc-3, sel-5, sep-1, set-9, sinh-1, slmp-1,
smc-3, smc-4, smc-6, snf-6, snrp-200, sqv-5, ssl-1, sumv-1, sup-17, T07C4.3, T19B4.5, T23H2.3, T24B8.7, taf-2, taf-6.2, tbc-20, tbcd-1, tim-1, top-2, trcs-2, tsct-2, uba-1, uba-2, ubr-5, ubxn-3,
unc-40, unc-71, usp-4, vab-1, vbh-1, W04A8.6, wago-1, wago-4, wdr-5.3, wee-1.3, wve-1, Y41D4B.4, Y48G1C.8, Y50D7A.8, Y53F4B.9, Y54G11A.1, Y56A3A.16, Y57A10A.31, Y59A8B.21, Y65A5A.2, zfr-1, ZK688.5, ztf-20, zwl-1, zyg-9
